GO term: microtubule cytoskeleton
Species: Mus musculus
Database: Gene Ontology annotations
Description: The part of the cytoskeleton (the internal framework of a cell) composed of microtubules and associated proteins.
Identifier: GO:0015630
Parent terms: is a cytoskeleton
Child terms with annotated genes: manchette (31); microtubule organizing center (1005); spindle (456); microtubule (383); microtubule associated complex (146); cortical microtubule cytoskeleton (5)
Aspect: cellular component
Further genes annotated only to more specific terms: 1256
Evidence codes: IBA biological aspect of ancestor; IDA direct assay; IEA electronic annotation; ISO sequence orthology; ISS sequence or structural similarity; TAS traceable author statement

Genes annotated directly (79):
- Mapre1 (microtubule-associated protein, RP/EB family, member 1): located in, IDA PMID:11290329; IDA (part of fibroblast) PMID:16525027; IDA PMID:18854161
- Kncn (kinocilin): located in, IDA (part of spermatid; part of organ of Corti) PMID:15855039; IDA (part of spermatid; part of seminiferous tubule) PMID:15855039; IDA (part of Sertoli cell; part of organ of Corti) PMID:15855039; IDA (part of Sertoli cell; part of seminiferous tubule) PMID:15855039; 4 more
- Clip2 (CAP-GLY domain containing linker protein 2): located in, IDA PMID:11290329
- Axin1 (axin 1): located in, IDA PMID:14734535
- Psrc1 (proline/serine-rich coiled-coil 1): is active in, IBA | located in, IDA PMID:17310996
- Cenpv (centromere protein V): located in, ISO; IEA
- Septin2 (septin 2): is active in, IBA | located in, TAS PMID:16371649; IEA; ISO
- Sac3d1 (SAC3 domain containing 1): located in, IDA PMID:15322101
- Neil2 (nei like 2 (E. coli)): located in, IDA PMID:15725623
- Dvl1 (dishevelled segment polarity protein 1): located in, IDA PMID:14734535; IEA; ISO PMID:15608632
- Dnai7 (dynein axonemal intermediate chain 7): located in, IDA PMID:17974961
- Mfn2 (mitofusin 2): located in, IDA (part of early embryonic cell (metazoa); part of 1-cell stage embryo) PMID:16083859; IDA (part of early embryonic cell (metazoa); part of 2-cell stage embryo) PMID:16083859; IDA (part of early embryonic cell (metazoa); part of 4-8 cell stage embryo) PMID:16083859; IDA (part of early embryonic cell (metazoa); part of embryo) PMID:16083859; 2 more
- Dst (dystonin): located in, IDA (part of sensory neuron; part of dorsal root ganglion) PMID:10428034; IDA PMID:16289082; IEA; ISO
- Macf1 (microtubule-actin crosslinking factor 1): located in, IDA PMID:14636561
- Clasp1 (CLIP associating protein 1): located in, IDA PMID:11290329; IEA
- Pafah1b1 (platelet-activating factor acetylhydrolase, isoform 1b, subunit 1): is active in, IBA | located in, IDA (part of spermatid) PMID:13129914; IDA PMID:17314247
- Drc4 (dynein regulatory complex subunit 4): located in, IDA PMID:17366626
- Ttll3 (tubulin tyrosine ligase-like family, member 3): is active in, IBA | located in, IDA PMID:19524510; IEA
- Tekt1 (tektin 1): is active in, IBA | located in, IDA PMID:9786996
- Kif3c (kinesin family member 3C): located in, ISO PMID:17881655
- Map9 (microtubule-associated protein 9): located in, IDA PMID:18782428
- Ccser2 (coiled-coil serine rich 2): is active in, IBA | located in, IDA PMID:22673506
- Fmr1 (fragile X messenger ribonucleoprotein 1): located in, ISO PMID:17881655
- Map7d1 (MAP7 domain containing 1): is active in, IBA | located in, IDA PMID:35470240; IEA
- Vps41 (VPS41 HOPS complex subunit): located in, IDA PMID:14668490
- Ckap5 (cytoskeleton associated protein 5): colocalizes with, ISS
- Rusc1 (RUN and SH3 domain containing 1): located in, IDA PMID:22404429
- Camsap2 (calmodulin regulated spectrin-associated protein family, member 2): located in, IDA PMID:23169647
- Vapa (vesicle-associated membrane protein, associated protein A): located in, IDA PMID:10655491
- Tubb3 (tubulin, beta 3 class III): is active in, IEA; ISO | located in, IDA (part of neuroblast (sensu Vertebrata); part of otocyst) PMID:15003631; ISO
- Camsap3 (calmodulin regulated spectrin-associated protein family, member 3): located in, IDA PMID:23169647
- Ranbp10 (RAN binding protein 10): located in, IDA (part of megakaryocyte) PMID:18347012
- Map2 (microtubule-associated protein 2): is active in, IBA | located in, ISO
- Clip1 (CAP-GLY domain containing linker protein 1): located in, IDA PMID:11290329; ISS; ISO
- Sarm1 (sterile alpha and HEAT/Armadillo motif containing 1): located in, IDA (part of brain) PMID:17724133
- Clic4 (chloride intracellular channel 4): colocalizes with, IEA; ISO
- Mapt (microtubule-associated protein tau): is active in, IBA | located in, IDA (part of neuron) PMID:12074840; ISO
- Kif20b (kinesin family member 20B): located in, IDA PMID:23864681
- Septin10 (septin 10): is active in, IBA | located in, ISO
- Mid1ip1 (Mid1 interacting protein 1 (gastrulation specific G12-like (zebrafish))): located in, IDA PMID:15070402
- Apc (APC, WNT signaling pathway regulator): located in, IDA (part of fibroblast) PMID:16525027; IDA PMID:16621792; IEA
- Specc1l (sperm antigen with calponin homology and coiled-coil domains 1-like): located in, IDA PMID:21703590
- Trim46 (tripartite motif-containing 46): located in, ISO PMID:26671463
- Dnm1l (dynamin 1-like): located in, IDA (existence starts and ends during interphase) PMID:23798729
- Tuba1b (tubulin, alpha 1B): is active in, IEA; ISO | located in, ISO
- Strbp (spermatid perinuclear RNA binding protein): located in, IDA PMID:7744952
- Clasp2 (CLIP associating protein 2): located in, IDA PMID:11290329; IDA (part of fibroblast) PMID:17113391; IEA
- Ttll10 (tubulin tyrosine ligase-like family, member 10): located in, IDA PMID:19524510; IEA
- Fer (FER tyrosine kinase): colocalizes with, ISS; IEA; ISO
- Fes (Fes proto-oncogene, tyrosine kinase): located in, IDA PMID:14551201; ISS; IEA; ISO
- Mast2 (microtubule associated serine/threonine kinase 2): is active in, IBA | located in, IDA PMID:8246979
- Map1s (microtubule-associated protein 1S): located in, IDA PMID:15528209
- Shtn1 (shootin 1): located in, IDA PMID:23864681
- Trim36 (tripartite motif-containing 36): located in, ISO PMID:26671463
- Ppp1r42 (protein phosphatase 1, regulatory subunit 42): is active in, IBA | located in, IDA PMID:19886865
- Map4 (microtubule-associated protein 4): is active in, IBA | located in, ISO
- Nav1 (neuron navigator 1): is active in, IBA | located in, IDA PMID:15797708
- Hdac6 (histone deacetylase 6): located in, IDA PMID:12606581; IEA
- Ofcc1 (orofacial cleft 1 candidate 1): located in, IDA PMID:1339452
- Ss18 (SS18, subunit of BAF chromatin remodeling complex): located in, IDA PMID:17686994
- Kifap3 (kinesin-associated protein 3): located in, IDA (part of photoreceptor outer segment) PMID:19384852; IEA; ISO
- Eml1 (echinoderm microtubule associated protein like 1): colocalizes with, IEA; ISO
- Bmerb1 (bMERB domain containing 1): is active in, IBA | located in, IDA (part of CNS neuron (sensu Vertebrata)) PMID:25099998
- Adcy10 (adenylate cyclase 10): colocalizes with, ISS; ISO
- Ccdc50 (coiled-coil domain containing 50): located in, IDA PMID:17503326
- Mycbp2 (MYC binding protein 2, E3 ubiquitin protein ligase): located in, IDA (part of neuron) PMID:18031680
- Spast (spastin): colocalizes with, ISS; ISO | located in, IDA PMID:20530212; IEA
- Ckap2 (cytoskeleton associated protein 2): is active in, IBA | located in, IDA (part of fibroblast) PMID:16061649; ISO; IEA
- Pknox2 (Pbx/knotted 1 homeobox 2): located in, IDA PMID:15339927
- Hook1 (hook microtubule tethering protein 1): located in, IDA PMID:12075009
- Eml4 (echinoderm microtubule associated protein like 4): located in, IDA PMID:17196341; ISO
- Kif17 (kinesin family member 17): located in, IDA (part of photoreceptor outer segment) PMID:19384852
- Rassf1 (Ras association (RalGDS/AF-6) domain family member 1): is active in, IBA | located in, ISS; IEA; ISO
- Mapre3 (microtubule-associated protein, RP/EB family, member 3): located in, IDA PMID:17310996; ISO
- Ttll8 (tubulin tyrosine ligase-like family, member 8): is active in, IBA | located in, IDA PMID:19524510; IEA
- Mid1 (midline 1): located in, IDA PMID:15070402; IEA
- Fmn1 (formin 1): is active in, IBA | located in, IDA (part of fibroblast) PMID:16480715; IDA (part of kidney epithelial cell) PMID:18560567
- Katnal1 (katanin p60 subunit A-like 1): located in, IDA (part of Sertoli cell) PMID:22654668
- Clrn1 (clarin 1): located in, IDA (part of auditory hair cell) PMID:19539019

Genes annotated directly: located in, ISO (91):
Dnali1, Pcm1, Gapdhrt, Arl6, Mib1, S100b, Prkci, Tmem237, Ccdc14, Kif5b, Iqgap1, Odf2, Klhl22, Hoxc8, Incenp, Aox1, Fkbp6, Mapk3, Ocrl, Psmd10, Shmt2, Tubb6, Alms1, Tubb4b, Sclt1,
Cdk16, Rbm39, Dzip1l, Tex35, Kmt5b, Cxcr2, Clns1a, Lrrc25, Mapk1, Birc5, Dtnbp1, Hypk, Hsd3b2, Klf4, Pik3r4, Nuak1, Rpgrip1, Hsd3b3, Adrb2, Dnaaf5, Rell1, Esrra, Taf1a, Akt1, Hsd3b4,
Mtus1, Jpt1, Bud31, Hsd3b1, Cenpe, Wdr11, Kif2c, Sptan1, Zbtb49, Vhl, Gapdhrt2, Aurka, Ak9, Cep131, Ift54, Slc8a3, Kank4, Nisch, Lyst, Kif3a, Tmem9, Klhl5, Cdh26, Tmem138, Ndrg1,
Pmm2, Hsd3b6, Map1lc3a, Pqbp1, Ift88, Gabrg3, Pla2g6, Spesp1, Hsd3b5, Ptpn7, Jakmip1, Sra1, Nav2, Guca1b, Dbt, Ovgp1

Genes annotated directly: located in, IEA; ISO (51):
- Apc2 (APC regulator of WNT signaling pathway 2)
- Arl13b (ADP-ribosylation factor-like 13B)
- Atxn7 (ataxin 7)
- Aurkb (aurora kinase B)
- Ccna1 (cyclin A1)
- Ccnb2 (cyclin B2)
- Cdc42 (cell division cycle 42)
- Cdc42ep2 (CDC42 effector protein 2)
- Cdc42ep4 (CDC42 effector protein 4)
- Cdca8 (cell division cycle associated 8)
- Chmp5 (charged multivesicular body protein 5)
- Ckap2l (cytoskeleton associated protein 2-like)
- Cul3 (cullin 3)
- Dctn1 (dynactin 1)
- Diaph3 (diaphanous related formin 3)
- Dnaja1 (DnaJ heat shock protein family (Hsp40) member A1)
- Dpysl2 (dihydropyrimidinase-like 2)
- Enkd1 (enkurin domain containing 1)
- Fam161b (family with sequence similarity 161, member B)
- Gan (giant axonal neuropathy)
- Gtf2f2 (general transcription factor IIF, polypeptide 2)
- Haus3 (HAUS augmin-like complex, subunit 3)
- Hmmr (hyaluronan mediated motility receptor (RHAMM))
- Ift43 (intraflagellar transport 43)
- Katnb1 (katanin p80 (WD40-containing) subunit B 1)
- Kif18a (kinesin family member 18A)
- Kif3b (kinesin family member 3B)
- Klhl4 (kelch-like 4)
- Mapre2 (microtubule-associated protein, RP/EB family, member 2)
- Mtus2 (microtubule associated tumor suppressor candidate 2)
- Nudcd2 (NudC domain containing 2)
- Pcif1 (phosphorylated CTD interacting factor 1)
- Plk1 (polo like kinase 1)
- Prc1 (protein regulator of cytokinesis 1)
- Sack1d (scaffolding CK1 anchoring protein D)
- Ska1 (spindle and kinetochore associated complex subunit 1)
- Snx10 (sorting nexin 10)
- Spag6 (sperm associated antigen 6)
- Spry2 (sprouty RTK signaling antagonist 2)
- Taok1 (TAO kinase 1)
- Tpx2 (TPX2, microtubule-associated)
- Ttbk2 (tau tubulin kinase 2)
- Ttll6 (tubulin tyrosine ligase-like family, member 6)
- Tuba1a (tubulin, alpha 1A)
- Tuba1c (tubulin, alpha 1C)
- Tuba4a (tubulin, alpha 4A)
- Tuba8 (tubulin, alpha 8)
- Tubb1 (tubulin, beta 1 class VI)
- Tubb2a (tubulin, beta 2A class IIA)
- Tubb4a (tubulin, beta 4A class IVA)
- Tubb5 (tubulin, beta 5 class I)

Genes annotated directly: is active in, IBA | located in, IEA; ISO (6):
Map7 Map7d2 Septin12 Septin9 Spag6l Tbca

Genes annotated directly: located in, IEA (26):
Ccdc38, Ccdc42, Cep43, Cfap100, Cfap221, Cfap73, Cimip2a, Cimip2b, Cimip2c, Cntrl, Cpeb1, Dctn6, Dnai1, Enkur, Lats2, Nek2, Ttbk1, Ttll1, Ttll11, Ttll12, Ttll13, Ttll2, Ttll4, Ttll5, Ttll7,
Ttll9

Genes annotated directly: is active in, IBA (31):
- Septin14 (septin 14)
- Septin6 (septin 6)
- Mast4 (microtubule associated serine/threonine kinase family member 4)
- Kifc3 (kinesin family member C3)
- Septin3 (septin 3)
- Tekt2 (tektin 2)
- Agtpbp1 (ATP/GTP binding protein 1)
- Septin5 (septin 5)
- Agbl5 (ATP/GTP binding protein-like 5)
- Septin1 (septin 1)
- Agbl4 (ATP/GTP binding protein-like 4)
- Gtse1 (G two S phase expressed protein 1)
- Tekt3 (tektin 3)
- Tekt5 (tektin 5)
- Agbl1 (ATP/GTP binding protein-like 1)
- Fmn2 (formin 2)
- Septin4 (septin 4)
- Septin8 (septin 8)
- Mastl (microtubule associated serine/threonine kinase-like)
- Agbl3 (ATP/GTP binding protein-like 3)
- Fbxw11 (F-box and WD-40 domain protein 11)
- Lrriq1 (leucine-rich repeats and IQ motif containing 1)
- Tekt4 (tektin 4)
- Septin7 (septin 7)
- Arl2 (ADP-ribosylation factor-like 2)
- Mast1 (microtubule associated serine/threonine kinase 1)
- Agbl2 (ATP/GTP binding protein-like 2)
- Arl3 (ADP-ribosylation factor-like 3)
- Map7d3 (MAP7 domain containing 3)
- Mast3 (microtubule associated serine/threonine kinase 3)
- Septin11 (septin 11)

Genes annotated directly: located in, ISS; ISO (4):
- Gas2l3 (growth arrest-specific 2 like 3)
- Gapdh (glyceraldehyde-3-phosphate dehydrogenase)
- Chp1 (calcineurin-like EF hand protein 1)
- Tubb2b (tubulin, beta 2B class IIB)

Genes annotated directly: located in, ISS; IEA; ISO (5):
Spata7, Mark4, Slain2, Anapc7, Eml3
